initiator methionyl aminopeptidase activity
Macaca mulatta, Gene Ontology annotations

Catalysis of the release of N-terminal initiator methionine from peptides.

Identifier: GO:0004239
Parent terms: is a aminopeptidase activity
Aspect: molecular function
Evidence codes: IBA biological aspect of ancestor; IEA electronic annotation

Genes annotated directly (4):
- ACTMAP (actin maturation protease): enables, IBA; IEA
- METAP1 (methionyl aminopeptidase 1): enables, IEA
- METAP1D (methionyl aminopeptidase type 1D, mitochondrial): enables, IEA
- METAP2 (methionyl aminopeptidase 2): enables, IEA
